GO term: glycine cleavage complex
Species: Homo sapiens
Database: Gene Ontology annotations
Description: A protein complex that catalyzes the reversible oxidation of glycine. In E. coli, it has four components: dihydrolipoamide dehydrogenase, glycine dehydrogenase (decarboxylating), lipoyl-GcvH-protein and aminomethyltransferase, also known as L, P, H, and T.
Identifier: GO:0005960
Synonyms: glycine cleavage system; glycine decarboxylase complex; glycine dehydrogenase (decarboxylating) complex; glycine synthase complex
Parent terms: is a oxidoreductase complex; is a transferase complex
Aspect: cellular component
Evidence codes: IBA biological aspect of ancestor; IEA electronic annotation; NAS non-traceable author statement; TAS traceable author statement

Genes annotated directly (3):
- AMT (aminomethyltransferase): part of, IEA
- GCSH (glycine cleavage system protein H): part of, TAS PMID:3348809; IEA; IBA
- GLDC (glycine decarboxylase): part of, NAS PMID:28244183
